Organism: Homo sapiens
Source: miEAA, GO Annotations indirect mature

microRNAs (278):
hsa-miR-3123, hsa-miR-101-3p, hsa-miR-7111-3p, hsa-miR-4448, hsa-miR-5196-3p, hsa-miR-6748-3p, hsa-miR-362-3p, hsa-miR-6501-5p, hsa-miR-4735-5p, hsa-miR-196a-5p, hsa-miR-371b-5p, hsa-miR-7113-3p, hsa-miR-765, hsa-miR-5589-5p, hsa-miR-30d-3p, hsa-miR-1470, hsa-miR-4723-3p, hsa-miR-3126-3p, hsa-miR-6765-3p, hsa-miR-26b-5p, hsa-miR-501-5p, hsa-miR-5589-3p, hsa-miR-6513-5p, hsa-miR-6758-5p, hsa-miR-6794-3p,
hsa-miR-4709-3p, hsa-miR-222-5p, hsa-miR-495-5p, hsa-miR-6875-3p, hsa-miR-216a-5p, hsa-miR-4762-3p, hsa-miR-5011-5p, hsa-miR-1185-5p, hsa-miR-545-5p, hsa-miR-769-3p, hsa-miR-4297, hsa-miR-1185-2-3p, hsa-miR-6858-3p, hsa-miR-567, hsa-miR-3154, hsa-miR-6807-5p, hsa-miR-664a-5p, hsa-miR-744-3p, hsa-miR-4766-5p, hsa-miR-4670-5p, hsa-miR-548ah-3p, hsa-miR-130b-5p, hsa-miR-6835-5p, hsa-miR-3928-3p, hsa-miR-4421,
hsa-let-7f-2-3p, hsa-miR-136-5p, hsa-miR-4659b-3p, hsa-miR-3913-5p, hsa-miR-148a-5p, hsa-miR-4639-3p, hsa-miR-3679-5p, hsa-miR-6751-3p, hsa-miR-30a-3p, hsa-miR-1912-3p, hsa-miR-2116-3p, hsa-miR-4710, hsa-miR-873-5p, hsa-miR-450a-1-3p, hsa-miR-144-3p, hsa-miR-4659a-3p, hsa-miR-3160-5p, hsa-miR-4687-5p, hsa-miR-2276-5p, hsa-miR-3124-3p, hsa-miR-4775, hsa-miR-1304-3p, hsa-miR-4743-3p, hsa-miR-548j-3p, hsa-miR-3915,
hsa-miR-6840-3p, hsa-miR-4257, hsa-miR-5089-5p, hsa-miR-6749-3p, hsa-miR-6887-3p, hsa-miR-6752-5p, hsa-miR-216b-5p, hsa-miR-4732-5p, hsa-miR-922, hsa-miR-5581-3p, hsa-miR-6892-3p, hsa-miR-660-3p, hsa-miR-6827-5p, hsa-miR-7-5p, hsa-miR-6722-5p, hsa-miR-4524a-3p, hsa-miR-657, hsa-miR-192-3p, hsa-miR-342-3p, hsa-miR-4701-5p, hsa-miR-7515, hsa-miR-6751-5p, hsa-miR-6085, hsa-miR-1238-3p, hsa-miR-223-5p,
hsa-miR-548am-3p, hsa-miR-6732-5p, hsa-miR-192-5p, hsa-miR-6795-3p, hsa-miR-365b-5p, hsa-miR-126-3p, hsa-miR-205-3p, hsa-miR-4303, hsa-miR-6842-5p, hsa-miR-4769-3p, hsa-miR-186-5p, hsa-miR-548x-3p, hsa-miR-5193, hsa-miR-338-3p, hsa-miR-3675-5p, hsa-miR-3663-5p, hsa-miR-4778-3p, hsa-miR-5002-5p, hsa-miR-8485, hsa-miR-542-5p, hsa-miR-3122, hsa-miR-423-5p, hsa-miR-548ae-3p, hsa-miR-6843-3p, hsa-miR-4781-3p,
hsa-miR-4524b-3p, hsa-miR-5010-3p, hsa-miR-1179, hsa-miR-6515-3p, hsa-miR-6867-3p, hsa-miR-4441, hsa-miR-3614-3p, hsa-miR-511-3p, hsa-miR-3130-5p, hsa-miR-1255b-2-3p, hsa-miR-3149, hsa-miR-6803-5p, hsa-miR-377-3p, hsa-miR-4699-5p, hsa-miR-3692-5p, hsa-miR-124-3p, hsa-miR-3665, hsa-miR-520a-5p, hsa-miR-3180-5p, hsa-miR-125a-3p, hsa-miR-5699-3p, hsa-miR-6077, hsa-miR-3691-3p, hsa-miR-4666a-5p, hsa-miR-7110-5p,
hsa-miR-583, hsa-miR-6806-5p, hsa-miR-3686, hsa-miR-6773-3p, hsa-miR-6768-5p, hsa-miR-6780a-3p, hsa-miR-548b-3p, hsa-miR-3184-5p, hsa-miR-525-5p, hsa-miR-6881-3p, hsa-miR-6804-5p, hsa-miR-616-5p, hsa-miR-642a-5p, hsa-miR-6769b-3p, hsa-miR-3201, hsa-miR-4530, hsa-miR-4423-5p, hsa-miR-410-3p, hsa-miR-3924, hsa-miR-1182, hsa-miR-3914, hsa-miR-6890-5p, hsa-miR-450b-3p, hsa-miR-6856-5p, hsa-miR-6770-5p,
hsa-miR-887-5p, hsa-miR-3140-3p, hsa-miR-6832-5p, hsa-miR-6867-5p, hsa-miR-4791, hsa-miR-4768-5p, hsa-miR-6728-5p, hsa-miR-4652-3p, hsa-miR-4686, hsa-miR-500a-5p, hsa-miR-3925-5p, hsa-miR-7110-3p, hsa-miR-138-5p, hsa-miR-2355-5p, hsa-miR-1298-3p, hsa-miR-6873-3p, hsa-miR-6849-3p, hsa-miR-586, hsa-miR-483-3p, hsa-miR-6792-3p, hsa-miR-373-5p, hsa-miR-519e-5p, hsa-miR-6131, hsa-miR-329-3p, hsa-miR-532-3p,
hsa-miR-1185-1-3p, hsa-miR-590-3p, hsa-miR-1303, hsa-miR-339-5p, hsa-miR-125b-5p, hsa-miR-548aj-3p, hsa-miR-5582-3p, hsa-miR-126-5p, hsa-miR-6754-5p, hsa-miR-8064, hsa-miR-6502-3p, hsa-miR-4794, hsa-miR-515-5p, hsa-miR-4685-3p, hsa-miR-6757-3p, hsa-miR-6826-3p, hsa-miR-3177-5p, hsa-miR-4691-5p, hsa-miR-4795-3p, hsa-miR-30e-3p, hsa-miR-98-5p, hsa-miR-670-5p, hsa-miR-363-5p, hsa-miR-4283, hsa-miR-493-5p,
hsa-miR-3190-3p, hsa-miR-1233-3p, hsa-miR-6071, hsa-miR-6747-5p, hsa-miR-6124, hsa-miR-335-5p, hsa-miR-6745, hsa-miR-4667-3p, hsa-miR-5581-5p, hsa-miR-6895-3p, hsa-miR-3183, hsa-miR-4469, hsa-miR-4753-3p, hsa-miR-133a-5p, hsa-miR-519d-5p, hsa-miR-4267, hsa-miR-1199-5p, hsa-miR-484, hsa-miR-670-3p, hsa-miR-5189-3p, hsa-miR-6813-5p, hsa-miR-1265, hsa-miR-1295b-5p, hsa-miR-548aq-3p, hsa-miR-448,
hsa-miR-4482-5p, hsa-miR-603, hsa-miR-1276, hsa-miR-190a-3p, hsa-miR-181b-5p, hsa-miR-6728-3p, hsa-miR-411-5p, hsa-miR-1228-3p, hsa-miR-297, hsa-miR-6800-3p, hsa-miR-5699-5p, hsa-miR-4731-5p, hsa-miR-617, hsa-miR-4270, hsa-miR-4287, hsa-miR-93-3p, hsa-miR-3184-3p, hsa-miR-1226-3p, hsa-miR-1278, hsa-miR-6817-3p, hsa-miR-3941, hsa-miR-6848-3p, hsa-miR-365a-5p, hsa-miR-4511, hsa-miR-634,
hsa-miR-1277-5p, hsa-miR-6833-3p, hsa-miR-4779

microRNA set: transmitter-gated monoatomic ion channel activity involved in regulation of postsynaptic membrane potential (GO:1904315)
